Organism: Caenorhabditis elegans
Source: WormEnrichr library GO Biological Process 2018
Set type: genes annotated to a Gene Ontology biological process

Genes (10):
- air-2 (Aurora/IPL1-related protein kinase 2)
- atx-2 (Ataxin-2 homolog;Sm domain-containing protein)
- klp-7 (Kinesin-like protein)
- ocrl-1 (Rho-GAP domain-containing protein)
- pab-1 (Polyadenylate-binding protein)
- par-4 (Serine/threonine-protein kinase par-4)
- szy-20 (SUZ domain-containing protein;Suppressor of zyg-1 protein 20)
- tbg-1 (Tubulin gamma chain)
- zen-4 (Kinesin-like protein)
- zyg-1 (putative serine/threonine-protein kinase zyg-1)

Gene set: regulation of cytokinetic process (GO:0032954)
